Organism: Homo sapiens
Source: MSigDB 2026.2.Hs, GO biological process

Members (7):
GDF15 GHRL HNF4A JAK2 LEPROT MBD5 SOCS2

Gene list: GOBP_REGULATION_OF_GROWTH_HORMONE_RECEPTOR_SIGNALING_PATHWAY
regulation of growth hormone receptor signaling pathway
Exact source: GO:0060398
